Organism: Candidozyma auris
Source: Gene Ontology annotations
Aspect: molecular function
Evidence codes: IEA electronic annotation

Genes annotated directly (2):
- B9J08_004838: enables, IEA
- B9J08_004840: enables, IEA

GO term: NAD(P)H dehydrogenase (quinone) activity
Catalysis of the reaction: NAD(P)H + H+ + a quinone = NAD(P)+ + a quinol.
Identifier: GO:0003955
Parent terms: is a oxidoreductase activity, acting on NAD(P)H, quinone or similar compound as acceptor
